Organism: Homo sapiens
Source: miEAA, GO Annotations mature

microRNAs (1):
hsa-miR-29b-3p

microRNA set: negative regulation of epithelial cell proliferation (GO:0050680)
